# GOBP_REGULATION_OF_HYALURONAN_BIOSYNTHETIC_PROCESS

Organism: Homo sapiens
Source: MSigDB 2026.2.Hs, GO biological process

regulation of hyaluronan biosynthetic process

Members (7):
AP2A1, CLTC, EGF, HAS2, NFKB1, PDGFB, TGFB1

Exact source: GO:1900125
